TRPM7 (Homo sapiens): relations recorded in MSigDB transcription factor motif sets

TRPM7 has its expression controlled by ARNT; CUX1; E2F1; MYC; SP1; SREBF1; STAT5B; TFAP4; ZBTB14; ZEB1.